Gene list: 16247463-Table2
Species: Homo sapiens
Database: Harmonizome dataset GeneSigDB Published Gene Signatures
Study: PMID:16247463
Link: http://genesigdb.org/genesigdb/signaturedetail.jsp?signatureId=16247463-Table2
Set type: PubMedID
Association: gene-PubMedID associations by PubMedID of publication reporting gene signature
Measurement: association by data aggregation

Genes (47):
- ALB (albumin)
- APOC1 (apolipoprotein C1)
- APOE (apolipoprotein E)
- AVPR2 (arginine vasopressin receptor 2)
- CCN1 (cellular communication network factor 1)
- CCN2 (cellular communication network factor 2)
- CES1 (carboxylesterase 1)
- CHI3L1 (chitinase 3 like 1)
- CLU (clusterin)
- COL1A1 (collagen type I alpha 1 chain)
- CSTB (cystatin B)
- CTSS (cathepsin S)
- EPHX1 (epoxide hydrolase 1)
- EPYC (epiphycan)
- ERBB3 (erb-b2 receptor tyrosine kinase 3)
- FGL1 (fibrinogen like 1)
- FXN (frataxin)
- GLA (galactosidase alpha)
- GSTA2 (glutathione S-transferase alpha 2)
- GSTA3 (glutathione S-transferase alpha 3)
- IGFBP1 (insulin like growth factor binding protein 1)
- KCNK15 (potassium two pore domain channel subfamily K member 15)
- KRT20 (keratin 20)
- LIF (LIF interleukin 6 family cytokine)
- LTF (lactotransferrin)
- MLLT11 (MLLT11 transcription factor 7 cofactor)
- MMP1 (matrix metallopeptidase 1)
- MMP7 (matrix metallopeptidase 7)
- MORC3 (MORC family CW-type zinc finger 3)
- MRAS (muscle RAS oncogene homolog)
- NDRG1 (N-myc downstream regulated 1)
- ORM1 (orosomucoid 1)
- OTUB1 (OTU deubiquitinase, ubiquitin aldehyde binding 1)
- PLAU (plasminogen activator, urokinase)
- PRKACA (protein kinase cAMP-activated catalytic subunit alpha)
- SAA1 (serum amyloid A1)
- SAA4 (serum amyloid A4, constitutive)
- SEMA5A (semaphorin 5A)
- SERPINE1 (serpin family E member 1)
- SLIT3 (slit guidance ligand 3)
- SPEG (striated muscle enriched protein kinase)
- THBS1 (thrombospondin 1)
- TNC (tenascin C)
- TSPY1 (testis specific protein Y-linked 1)
- VIM (vimentin)
- XPNPEP2 (X-prolyl aminopeptidase 2)
- ZBTB18 (zinc finger and BTB domain containing 18)
